# ZNF436 (zinc finger protein 436)

Organism: Homo sapiens
Source: ChEA3 tissue library, circulatory
Content: genes co-expressed with the factor in samples of this tissue

Co-expressed genes (300):
TBC1D5, EIF4B, RNF169, KDM5A, DOCK1, PLD1, HBP1, ZXDA, PLCG2, SPECC1L, EML1, ZNF792, FBXO38, PLLP, RASSF2, DHX8, RBSN, RP11-98J23.2, HECTD1, GLRX5, RP11-635N19.2, MIB1, ZNF627, IMPG2, DDX6,
KHNYN, NCOA4, SPTBN1, STX6, POFUT4, WDR11, YEATS2, KDM5B, UTRN, LDHAL6B, MTMR4, NBAS, TAF1, PLEKHA8, APPBP2, FOCAD, CCNG1, ZNF189, ACOX1, FAT4, NDUFA9P1, ZNF510, ITPR2, DHX40, ZNF236,
UHRF2, PRMT1P1, INVS, ANO6, ATXN7L3B, HERC1, VIRMA, AP004290.1, FNBP1L, KDM3B, SETDB1, ZBED6, AGO1, TP53BP1, CTPS2, CAND1, INTS8, AC092835.2, POFUT3, PUM1, FRYL, RABGAP1, RP11-631M21.7, RAP2A, RP11-39E3.5,
PHF14, PRKCH, RPS20P31, TTC21B, KLHDC10, RP11-212D19.5, LAMA4, ZNF619, OR7E13P, RP11-603K19.1, PTPRB, CSDE1, MECOM, TNKS, RP11-106E7.1, ZNF140, CHD6, LRIG3, RPL7AP65, B3GALNT2, ZMYM4, NSD1, CYP51A1P3, ZNF449, PPP1R16B,
EEF2K, RP5-1065J22.4, CDK13, RP11-317B17.4, EIF4A2, KRT18P31, EXOC4, ZNF84, RP11-160A9.3, TTC23, RPS3P2, ZNF124, RELL1, CERK, RP11-117N2.2, PPP4R1, RHOBTB1, STAG1, ZEB1, TNPO1P1, NUP133, ZZZ3, AC003989.4, FTH1P24, RP11-214J9.1,
SP7, PRR14L, ZNF805, LSM11, CHST15, MPDZ, CHD8, INTS4, H4C5, THSD7A, RPL7L1P12, RPL7AP2, KRABD2, AQR, RC3H2, COP1, RP11-430C7.2, GPR161, TBC1D9, DUTP7, RBM22P4, PPP1R1AP1, SAMD13, RP11-674I16.1, MYO1E,
KDM1A, RP11-174F8.1, UBR2, WASHC4, ATP6V1A, RNF146, SNRK, MYO1D, BCAT1, DNAJC13, CYCSP40, ASAP3, TAS2R43, SPATA7, RAPGEF2, TRIP12, DNM1P47, CSNK1A1, DENND11, PIK3R4, GSTM3P2, RP11-56B16.1, SLF2, IFT172, CSGALNACT1,
KLHL11, ANKRD28, AC083875.2, CDC42BPA, NOD1, CEP192, RPL23AP36, NRP1, SP1, DENND4C, TRAPPC8, CBX3P3, ZFYVE9, AP004289.1, PTK2, RP11-17E4.1, GTF2I, ACKR5, RTL1, GFOD2, PRKD3, SLC2A3P4, EPHA4, RP11-511P7.4, FBH1,
NUMA1, TOGARAM1, FBXO21, MYL6BP1, RP11-277I20.3, ZNF112, RAF1P1, SAMM50P1, ZNF625, TAS2R50, RP11-673D15.8, PPP1R26P1, ARHGEF28, MRPL53P1, ZNF75A, RP11-475E11.2, RP11-849F2.7, PPEF2, RP11-175B9.2, ZFTA, USP31, WDFY3, SBNO1, KIT, ZFP90,
TBCK, ARRB1, AC139103.1, MAGI1, RP11-506H20.2, CTC-250P20.1, SACK1A, H4C1, ANO2, MED23, TASOR, EPB41L5, USP9X, DCUN1D3, AC097721.1, ZNF322, PPP6R3, PRDX2P1, FAM124B, RP11-767L7.2, RP11-386I14.3, RNF19A, DOCK9, LRP6, MEX3C,
FRMD4B, YPEL2, CTC-527H23.1, SMG1P5, H3C11, RP11-359B20.1, RP11-46A10.6, DPRXP1, RAB3D, ZNF460, HEATR5B, RP11-289A15.1, AC130709.1, PCBP2P1, HMGN2P35, RP11-239C9.1, GARRE1, STAT5B, RPL12P31, TPP2, INTS10, ZDBF2, GPBP1L1, EIF2S3, SMG1P6,
F11R, SKIC3, SMARCE1P1, EIF4BP5, H4C8, LRRC37A16P, DPYSL2, CADPS2, RP11-295B17.6, CTNNB1, AHNAK2, RETREG3, KLHL3, TAS2R19, DIP2B, RGS3, XPNPEP1, SLC25A14P1, AGTPBP1, SF3B1, PGAM1P6, TAS2R46, SHROOM4, MTND1P9, RP11-451O13.1
